microRNA set: regulation of heart rate by cardiac conduction
Species: Homo sapiens
Database: miEAA, miRPathDB GO Biological process mature

microRNAs (3):
hsa-miR-133a-3p, hsa-miR-133b, hsa-miR-1-3p
